Gene list: MP_ABNORMAL_EAR_DEVELOPMENT
Species: Mus musculus
Database: MSigDB 2026.2.Mm, Mammalian Phenotype Ontology
Description: developmental anomaly of any of the structures involved in the ear or vestibular system
Exact source: MP:0003938

Members (65):
Fgfr2 Lrig3 Fgf20 Hesx1 Foxi3 Pax3 Uqcc3 Tbx20 Rnd3 Tpo Srrm4 Lmx1a Csnk2a1 Alg10 Shh Apaf1 Ptch1 Aldh1a2 Thrb Lmna Vangl2 Chd7 Tbx10 Gbx2 Shank3
Lmo4 Bmp4 Gfi1 Folr1 Triobp Kdf1 Igf1 Fgfr1 Chrd Hspg2 Tbx1 Cachd1 Gli3 Pcnp Hmx2 Hoxa1 Csk Nog Nr2f1 Emsy Dlx5 Tcof1 Pax2 Pax8 Rubie
Eya1 Mafb Pou4f3 Duox2 Gata3 Grb2 Fbln1 Rdh10 Six1 Fgf3 Ovol2 Foxc2 Myo6 Pigq Igf1r
